Organism: Mus musculus
Source: MSigDB 2026.2.Mm, GO cellular component

Members (10):
Dynll2, Mlph, Myl1, Myl3, Myl4, Myl6, Myl6b, Myo18b, Myo5a, Myo7a

Gene set: GOCC_UNCONVENTIONAL_MYOSIN_COMPLEX
unconventional myosin complex
Exact source: GO:0016461
